nerve growth factor signaling pathway
Homo sapiens, Gene Ontology annotations

The series of molecular signals initiated by nerve growth factor (NGF) binding to its receptor on the surface of a target cell, and ending with the regulation of a downstream cellular process, e.g. transcription.

Identifier: GO:0038180
Synonyms: nerve growth factor signalling pathway; NGF signaling pathway
Parent terms: is a neurotrophin signaling pathway; part of cellular response to nerve growth factor stimulus
Aspect: biological process
Evidence codes: IBA biological aspect of ancestor; IDA direct assay; IEA electronic annotation; IMP mutant phenotype; ISS sequence or structural similarity

Genes annotated directly (7):
- RAPGEF2 (Rap guanine nucleotide exchange factor 2): involved in, ISS
- SHOC2 (SHOC2 leucine rich repeat scaffold protein): involved in, IBA; IEA
- MAGI2 (membrane associated guanylate kinase, WW and PDZ domain containing 2): involved in, ISS
- RAP1A (RAP1A, member of RAS oncogene family): involved in, ISS; IEA
- NTRK1 (neurotrophic receptor tyrosine kinase 1): involved in, IMP PMID:1281417; IBA; IEA
- RAPGEF1 (Rap guanine nucleotide exchange factor 1): involved in, IDA PMID:17724123
- KIDINS220 (kinase D interacting substrate 220): involved in, ISS; IBA

Genes annotated directly: involved in, IBA (4):
- BDNF (brain derived neurotrophic factor)
- NTF4 (neurotrophin 4)
- NTF3 (neurotrophin 3)
- NGF (nerve growth factor)
